Gene list: TG(16:1(9Z)/20:4(8Z,11Z,14Z,17Z)/24:1(15Z))
Species: Homo sapiens
Database: Harmonizome dataset HMDB Metabolites of Enzymes
Link: http://www.hmdb.ca/metabolites/HMDB48969
Set type: metabolite
Association: protein-metabolite associations by manual literature curation
Measurement: association by literature curation

Genes (34):
DGAT2, APOA1, CD36, CPT1A, PNLIPRP1, APOA5, PNLIPRP2, CETP, MTTP, LIPF, SLC27A1, PNLIP, CPT1B, P4HB, PLB1, LIPC, PNPLA3, LIPG, APOA4, CPT2, CES1, MOGAT3, LPL, MOGAT1, MOGAT2,
APOC3, LIPE, CEL, DGAT1, LIPA, PNPLA4, APOB, MGLL, APOE
